microRNA set: beta-adrenergic receptor kinase activity (GO:0047696)
Species: Homo sapiens
Database: miEAA, GO Annotations indirect mature

microRNAs (171):
hsa-miR-106a-5p, hsa-miR-106b-5p, hsa-miR-10a-5p, hsa-miR-10b-5p, hsa-miR-1206, hsa-miR-122-5p, hsa-miR-1233-5p, hsa-miR-1238-5p, hsa-miR-1247-3p, hsa-miR-127-3p, hsa-miR-1270, hsa-miR-1285-3p, hsa-miR-1297, hsa-miR-1298-3p, hsa-miR-1303, hsa-miR-1304-3p, hsa-miR-1305, hsa-miR-130a-5p, hsa-miR-153-5p, hsa-miR-17-5p, hsa-miR-181a-5p, hsa-miR-181b-5p, hsa-miR-181c-5p, hsa-miR-181d-5p, hsa-miR-1827,
hsa-miR-185-3p, hsa-miR-192-5p, hsa-miR-193b-5p, hsa-miR-194-3p, hsa-miR-1976, hsa-miR-19a-3p, hsa-miR-19a-5p, hsa-miR-19b-1-5p, hsa-miR-19b-2-5p, hsa-miR-2052, hsa-miR-20a-5p, hsa-miR-20b-5p, hsa-miR-211-3p, hsa-miR-2276-3p, hsa-miR-23a-3p, hsa-miR-23b-3p, hsa-miR-23c, hsa-miR-26a-5p, hsa-miR-26b-5p, hsa-miR-2861, hsa-miR-302b-5p, hsa-miR-302d-5p, hsa-miR-3153, hsa-miR-3163, hsa-miR-3187-5p,
hsa-miR-3189-5p, hsa-miR-3194-3p, hsa-miR-320a-3p, hsa-miR-326, hsa-miR-335-3p, hsa-miR-338-3p, hsa-miR-339-5p, hsa-miR-340-5p, hsa-miR-361-5p, hsa-miR-3612, hsa-miR-3613-3p, hsa-miR-378g, hsa-miR-3912-3p, hsa-miR-411-5p, hsa-miR-421, hsa-miR-4262, hsa-miR-4269, hsa-miR-4270, hsa-miR-4279, hsa-miR-4441, hsa-miR-4443, hsa-miR-4455, hsa-miR-4465, hsa-miR-4481, hsa-miR-4486,
hsa-miR-4514, hsa-miR-4531, hsa-miR-4639-3p, hsa-miR-4668-3p, hsa-miR-4668-5p, hsa-miR-4676-5p, hsa-miR-4683, hsa-miR-4690-3p, hsa-miR-4692, hsa-miR-4709-5p, hsa-miR-4711-5p, hsa-miR-4722-3p, hsa-miR-4742-5p, hsa-miR-4745-5p, hsa-miR-4758-5p, hsa-miR-4795-5p, hsa-miR-483-5p, hsa-miR-5001-3p, hsa-miR-5008-5p, hsa-miR-500b-3p, hsa-miR-505-3p, hsa-miR-5189-5p, hsa-miR-518a-5p, hsa-miR-5190, hsa-miR-519a-3p,
hsa-miR-519b-3p, hsa-miR-519c-3p, hsa-miR-519d-3p, hsa-miR-520g-3p, hsa-miR-520h, hsa-miR-526b-3p, hsa-miR-527, hsa-miR-548ac, hsa-miR-548ae-3p, hsa-miR-548ah-3p, hsa-miR-548aj-3p, hsa-miR-548am-3p, hsa-miR-548aq-3p, hsa-miR-548bb-3p, hsa-miR-548c-3p, hsa-miR-548d-3p, hsa-miR-548h-3p, hsa-miR-548j-3p, hsa-miR-548x-3p, hsa-miR-548z, hsa-miR-5685, hsa-miR-570-3p, hsa-miR-574-5p, hsa-miR-575, hsa-miR-593-5p,
hsa-miR-602, hsa-miR-6089, hsa-miR-609, hsa-miR-612, hsa-miR-615-3p, hsa-miR-620, hsa-miR-642a-3p, hsa-miR-642b-3p, hsa-miR-6499-3p, hsa-miR-650, hsa-miR-652-3p, hsa-miR-652-5p, hsa-miR-6715b-5p, hsa-miR-6727-3p, hsa-miR-6728-3p, hsa-miR-6732-3p, hsa-miR-6733-3p, hsa-miR-6733-5p, hsa-miR-6739-5p, hsa-miR-6747-3p, hsa-miR-6747-5p, hsa-miR-6754-5p, hsa-miR-6776-5p, hsa-miR-6778-3p, hsa-miR-6778-5p,
hsa-miR-6791-3p, hsa-miR-6794-3p, hsa-miR-6796-3p, hsa-miR-6829-3p, hsa-miR-6829-5p, hsa-miR-6832-5p, hsa-miR-6836-3p, hsa-miR-6860, hsa-miR-6867-5p, hsa-miR-6890-3p, hsa-miR-7159-5p, hsa-miR-767-5p, hsa-miR-769-5p, hsa-miR-7847-3p, hsa-miR-7850-5p, hsa-miR-8064, hsa-miR-8485, hsa-miR-874-5p, hsa-miR-93-5p, hsa-miR-941, hsa-miR-9500
